Curated Gene Ontology annotations of one organism
Evidence codes: ISS sequence or structural similarity

mitochondrial inner membrane (cellular component, GO:0005743)
- MT-CYB (Cytochrome b): located in, ISS

Organism: Sorex hosonoi
